microRNA set: RP1-60N8.1
Species: Homo sapiens
Database: miEAA, NPInter mature

microRNAs (1):
hsa-miR-106a-3p
